# Nem1-Spo7 phosphatase complex

Organism: Sus scrofa
Source: Gene Ontology annotations
Aspect: cellular component
Evidence codes: IEA electronic annotation

A protein serine/threonine phosphatase complex that is involved in nuclear envelope organization, and contains proteins known in budding yeast as Nem1p and Spo7p.

Genes annotated directly (2):
- CNEP1R1 (CTD nuclear envelope phosphatase 1 regulatory subunit 1): part of, IEA
- CTDNEP1 (CTD nuclear envelope phosphatase 1): part of, IEA

Identifier: GO:0071595
Parent terms: is a protein serine/threonine phosphatase complex; is a membrane protein complex; part of nuclear outer membrane-endoplasmic reticulum membrane network
